XRCC3 (Homo sapiens): relations recorded in curated interaction databases

XRCC3 interacts with ADAR (IntAct/BioGRID) [PMID 26496610]; AFG2B (IntAct/BioGRID) [PMID 26496610]; AGGF1 (IntAct/BioGRID) [PMID 26496610]; APLNR (BioGRID) [PMID 33961781]; APP (IntAct/BioGRID) [PMID 26496610]; ATP2A2 (IntAct/BioGRID) [PMID 26496610]; ATP5F1A (IntAct/BioGRID) [PMID 26496610]; BAP1 (IntAct/BioGRID) [PMID 25640309]; BCAS3 (IntAct/BioGRID) [PMID 25640309]; BCAS4 (BioGRID) [PMID 25640309]; BRCA2 (IntAct/BioGRID) [PMID 16621732, 18212739, 20450923, 24141787, 26496610]; C17orf49 (IntAct/BioGRID) [PMID 26496610]; C5AR2 (IntAct/BioGRID) [PMID 28514442, 33961781]; CALU (IntAct/BioGRID) [PMID 26496610]; CCAR1 (IntAct/BioGRID) [PMID 26496610]; CCDC124 (IntAct/BioGRID) [PMID 26496610]; CCT3 (IntAct/BioGRID) [PMID 26496610]; CCT6A (IntAct/BioGRID) [PMID 26496610]; CCT8 (IntAct/BioGRID) [PMID 26496610]; CD80 (BioGRID) [PMID 33961781]; CDK9 (IntAct/BioGRID) [PMID 26496610]; CEPT1 (IntAct/BioGRID) [PMID 26496610]; CHERP (IntAct/BioGRID) [PMID 26496610]; CHTF18 (IntAct/BioGRID) [PMID 26496610]; CKAP4 (IntAct/BioGRID) [PMID 26496610].
XRCC3 interacts with CLCN7 (IntAct/BioGRID) [PMID 26496610]; CLEC16A (BioGRID) [PMID 36538041]; COPA (IntAct/BioGRID) [PMID 26496610]; COPE (IntAct/BioGRID) [PMID 26496610]; CPS1 (IntAct/BioGRID) [PMID 26496610]; CXCL1 (IntAct/BioGRID) [PMID 25640309]; CXCR6 (BioGRID) [PMID 26496610]; DERL1 (IntAct/BioGRID) [PMID 26496610]; DNAJA1 (IntAct/BioGRID) [PMID 26496610]; DNAJA2 (BioGRID) [PMID 33961781]; DNAJC8 (IntAct/BioGRID) [PMID 26496610]; EIF2B4 (IntAct/BioGRID) [PMID 26496610]; EIF3A (IntAct/BioGRID) [PMID 26496610]; EIF3F (IntAct/BioGRID) [PMID 26496610]; EIF5B (IntAct/BioGRID) [PMID 26496610]; ERAL1 (IntAct/BioGRID) [PMID 26496610]; ERBIN (IntAct/BioGRID) [PMID 26496610]; ERLIN1 (IntAct/BioGRID) [PMID 26496610]; EXOC6 (IntAct/BioGRID) [PMID 26496610]; FANCA (BioGRID) [PMID 28215707]; FANCG (BioGRID/HPRD) [PMID 16621732, 18212739, 20450923]; FARSA (IntAct/BioGRID) [PMID 26496610]; FCN3 (BioGRID) [PMID 33961781]; FKBP5 (IntAct/BioGRID) [PMID 26496610]; FKBP8 (IntAct/BioGRID) [PMID 26496610].
XRCC3 interacts with GCN1 (IntAct/BioGRID) [PMID 26496610]; GEMIN7 (IntAct/BioGRID) [PMID 26496610]; GLMP (IntAct/BioGRID) [PMID 28514442, 33961781]; GPN1 (IntAct/BioGRID) [PMID 26496610]; GPR45 (BioGRID) [PMID 33961781]; GREB1 (IntAct/BioGRID) [PMID 25640309]; HAX1 (IntAct/BioGRID) [PMID 26496610]; HDGFL2 (IntAct/BioGRID) [PMID 26496610]; HNRNPA2B1 (IntAct/BioGRID) [PMID 26496610]; HNRNPH1 (BioGRID) [PMID 26760575]; HOOK2 (IntAct/BioGRID) [PMID 26496610]; HSP90AB1 (IntAct/BioGRID) [PMID 26496610]; HSP90B1 (IntAct/BioGRID) [PMID 26496610]; HSPD1 (IntAct/BioGRID) [PMID 26496610]; IL13RA2 (IntAct/BioGRID) [PMID 28514442, 33961781]; IMPDH1 (IntAct/BioGRID) [PMID 26496610]; IMPDH2 (IntAct/BioGRID) [PMID 26496610]; INF2 (BioGRID) [PMID 33961781]; INSYN2A (IntAct/BioGRID) [PMID 28514442]; IPO9 (IntAct/BioGRID) [PMID 26496610]; ISLR (IntAct/BioGRID) [PMID 26186194, 28514442, 33961781]; ITIH5 (IntAct/BioGRID) [PMID 25640309]; JPH1 (IntAct/BioGRID) [PMID 26496610]; KCTD10 (IntAct/BioGRID) [PMID 26496610]; KTN1 (IntAct/BioGRID) [PMID 26496610].
XRCC3 interacts with LAMP2 (IntAct/BioGRID) [PMID 28514442, 33961781]; LAMP3 (IntAct/BioGRID) [PMID 28514442, 33961781]; LRATD2 (IntAct/BioGRID) [PMID 25640309]; LTN1 (IntAct/BioGRID) [PMID 26496610]; MED16 (IntAct/BioGRID) [PMID 26496610]; MED17 (IntAct/BioGRID) [PMID 26496610]; MED24 (IntAct/BioGRID) [PMID 26496610]; MFSD4A (BioGRID) [PMID 33961781]; MMS19 (IntAct/BioGRID) [PMID 26496610]; MRC2 (IntAct/BioGRID) [PMID 25640309]; MTR (IntAct/BioGRID) [PMID 26496610]; MYOF (IntAct/BioGRID) [PMID 26496610]; NCAPD3 (IntAct/BioGRID) [PMID 26496610]; NCLN (IntAct/BioGRID) [PMID 26496610]; NCOA4 (IntAct/BioGRID) [PMID 26496610]; NEMF (IntAct/BioGRID) [PMID 26496610]; NPTN (BioGRID) [PMID 33961781]; NSRP1 (IntAct/BioGRID) [PMID 26496610]; NUP93 (IntAct/BioGRID) [PMID 26496610]; OPA1 (IntAct/BioGRID) [PMID 26496610]; OSGIN1 (IntAct/BioGRID) [PMID 25640309]; PALB2 (IntAct/BioGRID) [PMID 24141787]; PC (IntAct/BioGRID) [PMID 26496610]; PCNP (IntAct/BioGRID) [PMID 26496610]; PHB2 (IntAct/BioGRID) [PMID 26496610].
XRCC3 interacts with PIK3R4 (IntAct/BioGRID) [PMID 26496610]; PLAUR (IntAct/BioGRID) [PMID 26186194, 28514442, 33961781]; PLEKHA4 (BioGRID) [PMID 31091453]; PMS2 (IntAct/BioGRID) [PMID 26496610]; POLB (IntAct/BioGRID) [PMID 26496610]; PPIL4 (IntAct/BioGRID) [PMID 26496610]; PPP1R10 (IntAct/BioGRID) [PMID 26496610]; PSMC3IP (IntAct/BioGRID) [PMID 25640309]; PTH2R (BioGRID) [PMID 33961781]; QARS1 (IntAct/BioGRID) [PMID 26496610]; RAD51 (IntAct/BioGRID/HPRD) [PMID 9660962, 11842113, 15065660, 16395335, 17302439, 28864920]; RAD51C (IntAct/DIP/BioGRID/HPRD) [PMID 9469824, 11331762, 11459987, 11744692, 11751635, 11842112 and 13 more]; RAD51D (HPRD) [PMID 11744692]; RBM10 (IntAct/BioGRID) [PMID 26496610]; RBM17 (IntAct/BioGRID) [PMID 26496610]; RBM5 (IntAct/BioGRID) [PMID 26496610]; RCN1 (IntAct/BioGRID) [PMID 26496610]; RCN3 (IntAct/BioGRID) [PMID 26496610]; RIOK3 (IntAct/BioGRID) [PMID 26496610]; RNF20 (IntAct/BioGRID) [PMID 25640309]; RNF5 (IntAct/BioGRID) [PMID 26496610]; RPL10 (IntAct/BioGRID) [PMID 26496610]; S100B (BioGRID) [PMID 33961781]; SCAMP3 (IntAct/BioGRID) [PMID 26496610]; SCGB2A2 (BioGRID) [PMID 33961781].
XRCC3 interacts with SCGB3A1 (IntAct/BioGRID) [PMID 25640309]; SERPINB5 (IntAct/BioGRID) [PMID 25640309]; SF3A1 (IntAct/BioGRID) [PMID 26496610]; SF3B1 (IntAct/BioGRID) [PMID 26496610]; SF3B2 (IntAct/BioGRID) [PMID 26496610]; SFXN1 (IntAct/BioGRID) [PMID 26496610]; SFXN3 (IntAct/BioGRID) [PMID 26496610]; SLAMF1 (BioGRID) [PMID 26186194]; SLC1A5 (IntAct/BioGRID) [PMID 26496610]; SLC22A4 (BioGRID) [PMID 33961781]; SLC25A13 (IntAct/BioGRID) [PMID 26496610]; SLC31A1 (BioGRID) [PMID 33961781]; SLCO4A1 (IntAct/BioGRID) [PMID 26496610]; SNAI1 (IntAct/BioGRID) [PMID 25640309]; SNRNP70 (IntAct/BioGRID) [PMID 26496610]; SPCS3 (BioGRID) [PMID 33961781]; SQOR (IntAct/BioGRID) [PMID 26496610]; SSR3 (IntAct/BioGRID) [PMID 26496610]; SSX2IP (IntAct/BioGRID) [PMID 26496610]; STIP1 (IntAct/BioGRID) [PMID 26496610]; SWSAP1 (IntAct/BioGRID) [PMID 21965664]; TAP1 (IntAct/BioGRID) [PMID 26496610]; TCP1 (IntAct/BioGRID) [PMID 26496610]; TECR (IntAct/BioGRID) [PMID 26496610]; TFF1 (IntAct/BioGRID) [PMID 25640309].
XRCC3 interacts with TIMM13 (IntAct/BioGRID) [PMID 26496610]; TIMM8A (IntAct/BioGRID) [PMID 26496610]; TMPO (IntAct/BioGRID) [PMID 26496610]; TNKS1BP1 (IntAct/BioGRID) [PMID 26496610]; TNPO1 (IntAct/BioGRID) [PMID 26496610]; TOMM22 (IntAct/BioGRID) [PMID 26496610, 28514442, 33961781]; TOR1AIP2 (IntAct/BioGRID) [PMID 28514442]; TPSB2 (IntAct/BioGRID) [PMID 28514442]; TRIM25 (IntAct/BioGRID) [PMID 25640309, 29117863]; UBR4 (IntAct/BioGRID) [PMID 26496610]; UBR5 (IntAct/BioGRID) [PMID 26496610]; UNC45A (IntAct/BioGRID) [PMID 26496610]; UQCRQ (IntAct/BioGRID) [PMID 26496610]; VSIG4 (BioGRID) [PMID 26186194]; XPO1 (BioGRID) [PMID 26673895]; ZC3H11A (IntAct/BioGRID) [PMID 26496610]; ZNF598 (IntAct/BioGRID) [PMID 26496610]; ZNHIT3 (IntAct/BioGRID) [PMID 20211142]; ZSWIM7 (IntAct/BioGRID) [PMID 21965664]; ZW10 (IntAct/BioGRID) [PMID 26496610].
XRCC3 is in a complex with RAD51B (CORUM) [PMID 11744692]; RAD51C (IntAct/CORUM) [PMID 11331762, 11744692, 11751635, 11842113, 14681455, 15037616 and 2 more]; RAD51D (CORUM) [PMID 11744692]; XRCC2 (CORUM) [PMID 11744692].